microRNA set: GO0061049 cell growth involved in cardiac muscle cell development
Species: Rattus norvegicus
Database: miEAA, miRWalk GO mature

microRNAs (3):
- rno-miR-1-3p
- rno-miR-9a-5p
- rno-miR-145-5p
